Abnormal circulating enzyme concentration or activity
Homo sapiens, Human Phenotype Ontology gene annotations

Concentration or activity of an enzyme is above or below the limits of normal in the blood circulation.

Identifier: HP:0012379
Parent terms: is a Abnormal enzyme concentration or activity
Child terms with annotated genes: Abnormality of Krebs cycle metabolism (19); Aldehyde oxidase deficiency (2); Glyoxalase deficiency (2); Reduced orotidine 5-prime phosphate decarboxylase level (1); Reduced glutathione synthetase level (1); Low cholesterol esterification rate (2); Propionyl-CoA carboxylase deficiency (3); Decreased methionine synthase activity (7); Reduced acetaldehyde dehydrogenase level (1); Reduced xanthine dehydrogenase level (2); Decreased glucosephosphate isomerase level (1); Molybdenum cofactor deficiency (3); Reduced circulating 4-Hydroxyphenylpyruvate dioxygenase activity (1); Sulfite oxidase deficiency (3); Abnormal glycosidase enzyme activity (2); Reduced dihydropyrimidine dehydrogenase level (2); Reduced level of N-acetylglucosaminyltransferase II (3); Decreased beta-glucocerebrosidase level (3); Abnormality of superoxide metabolism (5); Abnormality of alkaline phosphatase level (133); Reduced phenylalanine hydroxylase level (1); Abnormal circulating aldolase concentration (26); Reduced circulating catalase activity (1); Decreased small intestinal mucosa lactase level (2); Decreased lecithin cholesterol acyl transferase level (1); Reduced lysosomal acid lipase activity (1); Elevated total serum tryptase (6); Abnormal phosphoribosylpyrophosphate synthetase level (1); Abnormal circulating lipoprotein lipase concentration (3); Decreased mucosal sucrase-isomaltase activity (1); Reduced beta-hexosaminidase B activity (1); Decreased acid ceramidase activity (1); Abnormal iduronate sulfatase concentration (3); Decreased acid sphingomyelinase activity (1); Abnormal gamma-glutamyltransferase level (59); Reduced peroxisomal glutaryl-CoA oxidase activity (2); Reduced 3-phosphoglycerate dehydrogenase activity (1); Reduced uroporphyrinogen decarboxylase activity (1); Abnormal circulating beta-mannosidase activity (1); Abnormal circulating alpha-L-fucosidase activity (1); Decreased alpha-galactosidase A activity (1); Reduced circulating 5-oxoprolinase activity (1); Platelet-activating factor acetylhydrolase deficiency (1); Abnormal circulating lactate dehydrogenase concentration (103); Decreased 3-hydroxyacyl-CoA dehydrogenase level (2); Abnormal circulating biotinidase concentration (2); Abnormal circulating hepatic transaminase concentration (382); Decreased Succinyl-CoA 3-ketoacid CoA transferase activity (1); Abnormal circulating alpha mannosidase activity (1); Reduced circulating aromatic L-amino acid decarboxylase activity (1); Reduced circulating 3-hydroxyisobutyryl-CoA hydrolase activity (1); Reduced circulating acyl-CoA oxidase activity (1); Reduced circulating xanthine oxidase activity (1); Reduced circulating pyrimidine 5-prime-nucleotidase activity (1); Reduced circulating dopamine beta-hydroxylase activity (1); Decreased circulating carboxypeptidase N activity (1); Reduced circulating adenosine deaminase-2 activity (1); Reduced circulating 6-pyruvoyltetrahydropterin synthase activity (1); Elevated circulating chitotriosidase activity (1); Elevated circulating beta-glucuronidase activity (1)
Further genes annotated only to more specific terms: 594

Genes with this phenotype in their diseases (66):
- GALM (galactose mutarotase): Galactose mutarotase deficiency (ORPHA:570422, very frequent)
- MTHFR (methylenetetrahydrofolate reductase): Homocystinuria due to methylene tetrahydrofolate reductase deficiency (ORPHA:395, very frequent)
- COL13A1 (collagen type XIII alpha 1 chain): Synaptic congenital myasthenic syndrome (ORPHA:98915, frequent)
- GAA (alpha glucosidase): Glycogen storage disease due to acid maltase deficiency, infantile onset (ORPHA:308552, very frequent)
- PRSS1 (serine protease 1): Autosomal dominant hereditary chronic pancreatitis (ORPHA:676, frequent)
- PPOX (protoporphyrinogen oxidase): Variegate porphyria (ORPHA:79473, very frequent)
- ALG2 (ALG2 alpha-1,3/1,6-mannosyltransferase): ALG2-CDG (ORPHA:79326, very frequent)
- AASS (aminoadipate-semialdehyde synthase): Hyperlysinemia (ORPHA:2203, frequent)
- DMGDH (dimethylglycine dehydrogenase): Dimethylglycine dehydrogenase deficiency (ORPHA:243343, very frequent)
- SLCO1B3 (solute carrier organic anion transporter family member 1B3): Rotor syndrome (ORPHA:3111, very frequent)
- LRPPRC (leucine rich pentatricopeptide repeat containing): Congenital lactic acidosis, Saguenay-Lac-Saint-Jean type (ORPHA:70472, very frequent)
- B4GALT1 (beta-1,4-galactosyltransferase 1): B4GALT1-CDG (ORPHA:79332, very frequent)
- AKR1D1 (aldo-keto reductase family 1 member D1): Congenital bile acid synthesis defect type 2 (ORPHA:79303, very frequent)
- DLAT (dihydrolipoamide S-acetyltransferase): Pyruvate dehydrogenase E2 deficiency (ORPHA:79244, very frequent)
- HMBS (hydroxymethylbilane synthase): Acute intermittent porphyria (ORPHA:79276, very frequent)
- GLYCTK (glycerate kinase): D-glyceric aciduria (ORPHA:941, very frequent)
- SLCO1B1 (solute carrier organic anion transporter family member 1B1): Rotor syndrome (ORPHA:3111, very frequent)
- FTCD (formimidoyltransferase cyclodeaminase): Formiminoglutamic aciduria (ORPHA:51208, very frequent)
- ARSL (arylsulfatase L): Brachytelephalangic chondrodysplasia punctata (ORPHA:79345, very frequent)
- FBP1 (fructose-bisphosphatase 1): Fructose-1,6-bisphosphatase deficiency (ORPHA:348, very frequent)
- GCDH (glutaryl-CoA dehydrogenase): Glutaryl-CoA dehydrogenase deficiency (ORPHA:25, very frequent)
- CPA1 (carboxypeptidase A1): Autosomal dominant hereditary chronic pancreatitis (ORPHA:676, frequent)
- CA2 (carbonic anhydrase 2): Osteopetrosis with renal tubular acidosis (ORPHA:2785, very frequent)
- PHKB (phosphorylase kinase regulatory subunit beta): Glycogen storage disease due to liver and muscle phosphorylase kinase deficiency (ORPHA:79240, very frequent)
- ALG12 (ALG12 alpha-1,6-mannosyltransferase): ALG12-CDG (ORPHA:79324, obligate)
- CTRC (chymotrypsin C): Autosomal dominant hereditary chronic pancreatitis (ORPHA:676, frequent)
- GALK1 (galactokinase 1): Galactokinase deficiency (ORPHA:79237, very frequent)
- PSAP (prosaposin): Infantile Krabbe disease (ORPHA:206436, very frequent)
- MPDU1 (mannose-P-dolichol utilization defect 1): MPDU1-CDG (ORPHA:79323, very frequent)
- MAN2B1 (mannosidase alpha class 2B member 1): Alpha-mannosidosis, infantile form (ORPHA:309282, very frequent)
- SUCLG1 (succinate-CoA ligase GDP/ADP-forming subunit alpha): Fatal infantile lactic acidosis with methylmalonic aciduria (ORPHA:17, very frequent)
- GALT (galactose-1-phosphate uridylyltransferase): Classic galactosemia (ORPHA:79239, very frequent)
- ALDH4A1 (aldehyde dehydrogenase 4 family member A1): Hyperprolinemia type 2 (ORPHA:79101, very frequent)
- KHK (ketohexokinase): Essential fructosuria (ORPHA:2056, obligate)
- ALG3 (ALG3 alpha-1,3- mannosyltransferase): ALG3-CDG (ORPHA:79321, obligate)
- GALC (galactosylceramidase): Adult Krabbe disease (ORPHA:206448, frequent); Infantile Krabbe disease (ORPHA:206436, very frequent)
- DYM (dymeclin): Dyggve-Melchior-Clausen disease (ORPHA:239)
- BCHE (butyrylcholinesterase): Hereditary butyrylcholinesterase deficiency (ORPHA:132, very frequent)
- WARS2 (tryptophanyl tRNA synthetase 2, mitochondrial): WARS2-related combined oxidative phosphorylation defect (ORPHA:572798, frequent)
- PLOD1 (procollagen-lysine,2-oxoglutarate 5-dioxygenase 1): Kyphoscoliotic Ehlers-Danlos syndrome due to lysyl hydroxylase 1 deficiency (ORPHA:1900, very frequent)
- ANO10 (anoctamin 10): Adult-onset autosomal recessive cerebellar ataxia (ORPHA:284289, very frequent)
- IARS2 (isoleucyl-tRNA synthetase 2, mitochondrial): Leigh syndrome (ORPHA:506, very frequent)
- TREH (trehalase): Trehalase deficiency (ORPHA:103909, very frequent)
- MPI (mannose phosphate isomerase): MPI-CDG (ORPHA:79319, obligate)
- COLQ (collagen like tail subunit of asymmetric acetylcholinesterase): Synaptic congenital myasthenic syndrome (ORPHA:98915, frequent)
- SLC37A4 (solute carrier family 37 member 4): Glycogen storage disease due to glucose-6-phosphatase deficiency type Ib (ORPHA:79259, very frequent)
- SECISBP2 (SECIS binding protein 2): Short stature-delayed bone age due to thyroid hormone metabolism deficiency (ORPHA:171706, very frequent)
- DOLK (dolichol kinase): DK1-CDG (ORPHA:91131, very frequent)
- LAMB2 (laminin subunit beta 2): Synaptic congenital myasthenic syndrome (ORPHA:98915, frequent)
- ASAH1 (N-acylsphingosine amidohydrolase 1): Farber disease (ORPHA:333, very frequent); Spinal muscular atrophy-progressive myoclonic epilepsy syndrome (ORPHA:2590, very frequent)
- TRPV6 (transient receptor potential cation channel subfamily V member 6): Autosomal dominant hereditary chronic pancreatitis (ORPHA:676, frequent)
- GFM2 (GTP dependent ribosome recycling factor mitochondrial GFM2): Combined oxidative phosphorylation defect type 39 (ORPHA:565624, frequent)
- ALAD (aminolevulinate dehydratase): Porphyria due to ALA dehydratase deficiency (ORPHA:100924, very frequent)
- HSD17B10 (hydroxysteroid 17-beta dehydrogenase 10): HSD10 disease, neonatal type (ORPHA:391457, very frequent); HSD10 disease, infantile type (ORPHA:391428, very frequent)
- PHKG2 (phosphorylase kinase catalytic subunit gamma 2): Glycogen storage disease due to liver phosphorylase kinase deficiency (ORPHA:264580, very frequent)
- ASPA (aspartoacylase): Mild Canavan disease (ORPHA:314918, frequent)
- PNPLA2 (patatin like domain 2, triacylglycerol lipase): Primary triglyceride deposit cardiomyovasculopathy (ORPHA:565612, very frequent)
- AMACR (alpha-methylacyl-CoA racemase): Congenital bile acid synthesis defect type 4 (ORPHA:79095, very frequent)
- PRSS2 (serine protease 2): Autosomal dominant hereditary chronic pancreatitis (ORPHA:676, frequent)
- ALG6 (ALG6 alpha-1,3-glucosyltransferase): ALG6-CDG (ORPHA:79320, obligate)
- CASR (calcium sensing receptor): Autosomal dominant hereditary chronic pancreatitis (ORPHA:676, frequent)
- CYP27A1 (cytochrome P450 family 27 subfamily A member 1): Cerebrotendinous xanthomatosis (ORPHA:909, very frequent)
- APRT (adenine phosphoribosyltransferase): Adenine phosphoribosyltransferase deficiency (ORPHA:976, very frequent)
- UROD (uroporphyrinogen decarboxylase): Hepatoerythropoietic porphyria (ORPHA:95159, very frequent)
- PHKA2 (phosphorylase kinase regulatory subunit alpha 2): Glycogen storage disease due to liver phosphorylase kinase deficiency (ORPHA:264580, very frequent)
- CP (ceruloplasmin): Aceruloplasminemia (ORPHA:48818, very frequent)
